Disease: striatonigral degeneration
Species: Rattus norvegicus
Database: Alliance of Genome Resources disease annotations
Description: A sporadic neurodegenerative disease with onset in middle-age characterized clinically by Parkinsonian features (e.g., MUSCLE RIGIDITY; HYPOKINESIA; stooped posture) and HYPOTENSION. This condition is considered a clinical variant of MULTIPLE SYSTEM ATROPHY. Pathologic features include a prominent loss of neurons in the zona compacta of the SUBSTANTIA NIGRA and PUTAMEN. (From Adams et al., Principles of Neurology, 6th ed, p1075-6)
Identifier: DOID:4751
Synonyms: striatonigral atrophies; striatonigral atrophy; striatonigral degenerations
Parent terms: is a multiple system atrophy
Evidence codes: IEA electronic annotation

Associated genes (2):
- Nup62 (nucleoporin 62): implicated via orthology, IEA based on NUP62 (Hsa)
- Vac14 (VAC14 component of PIKFYVE complex): implicated via orthology, IEA based on VAC14 (Hsa), VAC14 (Sce)
